Compounds and their targets, DrugCentral
Organism: Homo sapiens

selpercatinib: AURKB (inhibitor; pIC50 7.1; kinase); RET (inhibitor; mechanism of action; pIC50 7.76; kinase)
felypressin: AVPR1A (agonist; mechanism of action; gpcr)
conivaptan: AVPR1A (antagonist; mechanism of action; pKi 9.37; gpcr); AVPR2 (antagonist; mechanism of action; pKi 9.44; gpcr)
tolvaptan: AVPR1A (antagonist; pKi 7.9; gpcr); AVPR2 (antagonist; mechanism of action; pKi 9; gpcr)
carbetocin: AVPR1A (pEC50 7.39; gpcr); AVPR2 (pKi 5.232; gpcr); OXTR (agonist; mechanism of action; pKi 8.149; gpcr)
lypressin: AVPR2 (agonist; mechanism of action; gpcr); AVPR1A (agonist; mechanism of action; gpcr); AVPR1B (agonist; mechanism of action; gpcr)
phloroglucinol: BACE1 (pIC50 4.44; enzyme)
spiclomazine: BACE1 (pIC50 5.18; enzyme)
hydroxyamfetamine: BACE1 (pKd 3.1; enzyme); TAAR1 (agonist; mechanism of action; pEC50 5.529; gpcr)
meldonium: BBOX1 (pKi 4.8; enzyme)
chlorcyclizine: BCL2 (pKd 4.22; cytosolic other)
venetoclax: BCL2L1 (inhibitor; pKi 7.319; cytosolic other); BCL2L2 (inhibitor; pKi 6.611; cytosolic other); BCL2 (inhibitor; mechanism of action; pKi 11; cytosolic other)
icatibant: BDKRB2 (antagonist; mechanism of action; pKi 10.22; gpcr); BDKRB1 (antagonist; pKi 7; gpcr)
benziodarone: BIRC5 (pKd 5.1; unclassified); EYA3 (pIC50 5.47; enzyme)
riboflavin: BLVRB (enzyme); RFK (kinase)
cobimetinib: BRAF (pIC50 8.74; kinase); MAP2K2 (allosteric modulator; pIC50 6.7; kinase); MAP2K1 (inhibitor; mechanism of action; pIC50 9.046; kinase)
zanubrutinib: BTK (inhibitor; mechanism of action; pIC50 9.52; kinase)
olmutinib: BTK (pIC50 9; kinase); EGFR (inhibitor; mechanism of action; pIC50 8.036; kinase)
pegcetacoplan: C3 (inhibitor; mechanism of action; pIC50 6.6; unclassified)
ravulizumab: C5 (antibody binding; mechanism of action; pKd 9.357; secreted)
eculizumab: C5 (antibody binding; mechanism of action; secreted)
methocarbamol: CA1 (inhibitor; mechanism of action; pKi 7.6; enzyme)
sodium acetate: CA1 (pKi 4.97; enzyme)
chlorothiazide: CA2 (enzyme); SLC12A3 (inhibitor; mechanism of action; pA2 5.43; transporter)
cinoxacin: CA2 (pIC50 4.08; enzyme)
acetohydroxamic acid: CA2 (pIC50 4.33; enzyme)
tioxolone: CA2 (pIC50 5.75; enzyme); MAOB (pIC50 5.02; enzyme); MAOA (pIC50 5.01; enzyme)
cefuroxime: CA2 (pIC50 5.92; enzyme); MMP2 (pIC50 4.37; enzyme); MMP9 (pIC50 4.96; enzyme)
sodium nitrite: CA2 (pKi 1.2; enzyme); CA1 (pKi 2.08; enzyme)
sulfur: CA2 (pKi 4.4; enzyme); CA1 (pKi 6.22; enzyme)
sodium benzoate: CA2 (pKi 4.52; enzyme); CA4 (pKi 4.13; enzyme)
aminobenzoic acid: CA2 (pKi 5.09; enzyme); CA1 (pKi 5.08; enzyme)
guaiacol: CA2 (pKi 5.53; enzyme); CA1 (pKi 4.22; enzyme)
tavaborole: CA2 (pKi 6.33; enzyme); CA1 (pKi 5.7; enzyme)
potassium chloride: CA4 (pKi 4.05; enzyme)
hydrochloric acid: CA4 (pKi 4.05; enzyme)
potassium iodide: CA4 (pKi 4.1; enzyme)
sodium phosphate: CA4 (pKi 5.01; enzyme)
trisodium citrate dihydrate: CA4 (pKi 7; enzyme)
sodium citrate: CA4 (pKi 7; enzyme)
